Organism: Caenorhabditis elegans
Source: Gene Ontology annotations
Aspect: biological process
Evidence codes: IBA biological aspect of ancestor; IEA electronic annotation; ISS sequence or structural similarity

Genes annotated directly (3):
- F32D1.3 (TPR_REGION domain-containing protein;dolichyl-phosphate-mannose--protein mannosyltransferase): involved in, IBA
- lge-1 (Glycosyltransferase-like protein LARGE): involved in, IBA; IEA
- F38B6.6 (Protein O-mannosyl-transferase F38B6.6): involved in, ISS; IBA

GO term: protein O-linked glycosylation via mannose
A glycoprotein biosynthetic process starting with the covalent linkage of a mannose via an alpha-glycosidic bond to the oxygen atom of a serine or threonine side chain in a protein, which can be further elongated with the sequential addition of sugar units resulting in the formation of a protein O-linked glycan.
Identifier: GO:0035269
Synonyms: protein amino acid O-linked mannosylation
Parent terms: is a protein O-linked glycosylation
